Organism: Homo sapiens
Source: Harmonizome dataset GO Biological Process Annotations 2025
Set type: biological process
Association: gene-biological process associations from curated gene annotations
Measurement: association by literature curation

Genes (13):
- PUM1 (pumilio RNA binding family member 1)
- APP (amyloid beta precursor protein)
- DRD1 (dopamine receptor D1)
- TSC1 (TSC complex subunit 1)
- DRD4 (dopamine receptor D4)
- SPTBN4 (spectrin beta, non-erythrocytic 4)
- PRKN (parkin RBR E3 ubiquitin protein ligase)
- GDNF (glial cell derived neurotrophic factor)
- DRD2 (dopamine receptor D2)
- BTBD9 (BTB domain containing 9)
- NTF4 (neurotrophin 4)
- PAFAH1B1 (platelet activating factor acetylhydrolase 1b regulatory subunit 1)
- FOXA2 (forkhead box A2)

Gene set: adult locomotory behavior
Locomotory behavior in a fully developed and mature organism. (Gene Ontology, GO_0008344)
Link: http://amigo.geneontology.org/amigo/term/GO:0008344
